Organism: Homo sapiens
Source: Harmonizome dataset CTD Gene-Chemical Interactions
Set type: chemical
Association: gene-chemical associations by manual literature curation
Measurement: association by literature curation

Genes (12):
AKT1, APP, CASP3, CYP1A1, CYP1A2, FCER1G, MAPK1, MAPK3, MAPK8, NCF1, NOS2, NR1I2

Gene list: ginkgolide B
A diterpene lactone that has formula C20H24O10. (Chemical Entities of Biological Interest Ontology, CHEBI_5356)
Link: http://ctdbase.org/detail.go?type=chem&acc=C045856
